Phenotype: Visual impairment (part 2 of 2)
Species: Homo sapiens
Database: Human Phenotype Ontology gene annotations
Description: Visual impairment (or vision impairment) is vision loss (of a person) to such a degree as to qualify as an additional support need through a significant limitation of visual capability resulting from either disease, trauma, or congenital or degenerative conditions that cannot be corrected by conventional means, such as refractive correction, medication, or surgery.
Identifier: HP:0000505
Synonyms: Impaired vision; Loss of eyesight; Poor vision
Parent terms: is a Abnormality of vision
Child terms with annotated genes: Visual loss (274); Visual field defect (322); Reduced visual acuity (634); Cerebral visual impairment (204)
Further genes annotated only to more specific terms: 607

Genes with this phenotype in their diseases, continued:
- AGO2: Lessel-Kreienkamp syndrome (OMIM:619149, 6/21)
- MAK (male germ cell associated kinase): Retinitis pigmentosa (ORPHA:791, very frequent)
- MECR (mitochondrial trans-2-enoyl-CoA reductase): dystonia, childhood-onset, with optic atrophy and basal ganglia abnormalities (OMIM:617282, 3/7)
- HLA-DPB1 (major histocompatibility complex, class II, DP beta 1): Granulomatosis with polyangiitis (ORPHA:900, occasional)
- IGBP1: corpus callosum, agenesis of, with impaired intellectual development, ocular coloboma, and micrognathia (OMIM:300472, 1/2)
- PROK2: Kallmann syndrome (ORPHA:478, occasional)
- EIF4H: Williams syndrome (ORPHA:904, frequent)
- SMARCE1: Coffin-Siris syndrome (ORPHA:1465, frequent)
- OAT: ornithine aminotransferase deficiency (OMIM:258870, 1/1)
- SYNJ1: developmental and epileptic encephalopathy, 53 (OMIM:617389, 3/7)
- JKAMP: neurodevelopmental disorder with seizures and impaired intellectual and language development (OMIM:621533, 5/14)
- TP53RK: Galloway-Mowat syndrome 4 (OMIM:617730)
- SMARCD1: Coffin-Siris syndrome (ORPHA:1465, frequent)
- PRPS1 (phosphoribosyl pyrophosphate synthetase 1): Lethal ataxia with deafness and optic atrophy (ORPHA:1187, very frequent)
- YME1L1: optic atrophy 11 (OMIM:617302, 4/4)
- KCNAB2: 1p36 deletion syndrome (ORPHA:1606, occasional)
- TLCD3B: Cone rod dystrophy (ORPHA:1872, occasional)
- RTN2 (reticulon 2): hereditary spastic paraplegia 12 (OMIM:604805, 1/3)
- PEX2: Infantile Refsum disease (ORPHA:772, very frequent); peroxisome biogenesis disorder 5B (OMIM:614867); Neonatal adrenoleukodystrophy (ORPHA:44, frequent); 1 more
- EFEMP1: Doyne honeycomb retinal dystrophy (OMIM:126600); Juvenile glaucoma (ORPHA:98977, frequent)
- PIEZO2: Arthrogryposis-oculomotor limitation-electroretinal anomalies syndrome (ORPHA:1154, frequent)
- YAP1: Uveal coloboma-cleft lip and palate-intellectual disability (ORPHA:1473, occasional)
- FANCD2: Fanconi anemia (ORPHA:84, occasional)
- GDF6 (growth differentiation factor 6): microphthalmia, isolated, with coloboma 6 (OMIM:613703)
- CNGB3: Progressive cone dystrophy (ORPHA:1871, very frequent)
- WDR11: Kallmann syndrome (ORPHA:478, occasional)
- PITPNM3: Cone rod dystrophy (ORPHA:1872, occasional)
- FEZF1: Kallmann syndrome (ORPHA:478, occasional)
- CA2: autosomal recessive osteopetrosis 3 (OMIM:259730)
- SETBP1: intellectual developmental disorder, autosomal dominant 29 (OMIM:616078, 14/29); Schinzel-Giedion syndrome (ORPHA:798, frequent)
- CNTNAP1: congenital hypomyelinating neuropathy 3 (OMIM:618186)
- HARS1: Usher syndrome type 3B (OMIM:614504, 3/3)
- KRAS: Lynch syndrome (ORPHA:144, occasional)
- NMNAT1: Cone rod dystrophy (ORPHA:1872, occasional); spondyloepiphyseal dysplasia, sensorineural hearing loss, impaired intellectual development, and leber congenital amaurosis (OMIM:619260, 3/3)
- PUS3: Severe growth deficiency-strabismus-extensive dermal melanocytosis-intellectual disability syndrome (ORPHA:488627, occasional)
- SMARCC2: Coffin-Siris syndrome (ORPHA:1465, frequent)
- RNU6-2: Retinitis pigmentosa (ORPHA:791, very frequent)
- MMP23B: 1p36 deletion syndrome (ORPHA:1606, occasional)
- EYS: Retinitis pigmentosa (ORPHA:791, very frequent)
- DHX38: Retinitis pigmentosa (ORPHA:791, very frequent)
- FGF17: Kallmann syndrome (ORPHA:478, occasional)
- CFAP20: Retinitis pigmentosa (ORPHA:791, very frequent)
- TMEM216 (transmembrane protein 216): Retinitis pigmentosa (ORPHA:791, very frequent); Joubert syndrome 2 (OMIM:608091); Joubert syndrome with oculorenal defect (ORPHA:2318, frequent)
- VPS4A: cerebellar hypoplasia-intellectual disability-congenital microcephaly-dystonia-anemia-growth retardation syndrome (OMIM:619273, 6/6)
- OSTM1: Autosomal recessive malignant osteopetrosis (ORPHA:667, very frequent); autosomal recessive osteopetrosis 5 (OMIM:259720, 1/1)
- ADAMTSL4: Isolated ectopia lentis (ORPHA:1885, occasional)
- CDK8: intellectual developmental disorder with hypotonia and behavioral abnormalities (OMIM:618748, 2/12)
- SLC25A22: Epilepsy of infancy with migrating focal seizures (ORPHA:293181, occasional)
- MTRFR: Combined oxidative phosphorylation defect type 7 (ORPHA:254930, very frequent); combined oxidative phosphorylation defect type 7 (OMIM:613559)
- TUBB4A: leukodystrophy, hypomyelinating, 6 (OMIM:612438, 1/11)
- HLA-DPA1 (major histocompatibility complex, class II, DP alpha 1): Granulomatosis with polyangiitis (ORPHA:900, occasional)
- IMPDH1: Retinitis pigmentosa (ORPHA:791, very frequent); Leber congenital amaurosis 11 (OMIM:613837)
- TTR: amyloidosis, hereditary systemic 1 (OMIM:105210)
- NAA10: Microphthalmia, Lenz type (ORPHA:568, occasional)
- PEX26: Infantile Refsum disease (ORPHA:772, very frequent); peroxisome biogenesis disorder 7B (OMIM:614873); Neonatal adrenoleukodystrophy (ORPHA:44, frequent); 1 more
- SAR1B: Chylomicron retention disease (ORPHA:71, occasional)
- ASPH: facial dysmorphism-lens dislocation-anterior segment abnormalities-spontaneous filtering blebs syndrome (OMIM:601552, 1/1)
- B3GALNT2: Muscle-eye-brain disease (ORPHA:588, very frequent)
- CLRN1: retinitis pigmentosa 61 (OMIM:614180); Retinitis pigmentosa (ORPHA:791, very frequent)
- SH3BP2: cherubism (OMIM:118400); Cherubism (ORPHA:184, occasional)
- DOLK: DK1-CDG (ORPHA:91131, occasional)
- CYP27A1: Cerebrotendinous xanthomatosis (ORPHA:909, very frequent)
- POLD1: Familial colorectal cancer Type X (ORPHA:440437, occasional)
- RPS20: Familial colorectal cancer Type X (ORPHA:440437, occasional)
- RAB28: Cone rod dystrophy (ORPHA:1872, occasional)
- MPL: Essential thrombocythemia (ORPHA:3318, occasional)
- CASK: X-linked intellectual disability, Najm type (ORPHA:163937, frequent)
- ATP6V0A1: developmental and epileptic encephalopathy 104 (OMIM:619970, 1/2)
- CALR (calreticulin): Essential thrombocythemia (ORPHA:3318, occasional)
- TTC8: Retinitis pigmentosa (ORPHA:791, very frequent); retinitis pigmentosa 51 (OMIM:613464)
- DTNBP1: Hermansky-Pudlak syndrome 7 (OMIM:614076)
- NLRP1: corneal intraepithelial dyskeratosis-palmoplantar hyperkeratosis-laryngeal dyskeratosis syndrome (OMIM:615225, 1/1)
- NHS: Nance-Horan syndrome (ORPHA:627, very frequent)
- SDHD: Mitochondrial Complex II Deficiency Nuclear Type 3 (OMIM:619167, 1/1)
- FOXP1: MALT lymphoma (ORPHA:52417, occasional)
- PEX19: Infantile Refsum disease (ORPHA:772, very frequent); Neonatal adrenoleukodystrophy (ORPHA:44, frequent); Zellweger syndrome (ORPHA:912, frequent)
- PMS1: Lynch syndrome (ORPHA:144, occasional)
- GNAT2: Progressive cone dystrophy (ORPHA:1871, very frequent); achromatopsia 4 (OMIM:613856)
- POLG: Autosomal dominant progressive external ophthalmoplegia (ORPHA:254892, occasional); progressive external ophthalmoplegia with mitochondrial DNA deletions, autosomal recessive 1 (OMIM:258450, occasional); Autosomal recessive progressive external ophthalmoplegia (ORPHA:254886, occasional)
- TOP3A: Autosomal recessive progressive external ophthalmoplegia (ORPHA:254886, occasional)
- PEX3: Infantile Refsum disease (ORPHA:772, very frequent); Neonatal adrenoleukodystrophy (ORPHA:44, frequent); Zellweger syndrome (ORPHA:912, frequent)
- ARID2: Coffin-Siris syndrome (ORPHA:1465, frequent)
- UBE2T: Fanconi anemia (ORPHA:84, occasional)
- SALL4: Acro-renal-ocular syndrome (ORPHA:959, frequent)
- CDHR1 (cadherin related family member 1): Cone rod dystrophy (ORPHA:1872, occasional); Retinitis pigmentosa (ORPHA:791, very frequent)
- HLA-DRB1: Giant cell arteritis (ORPHA:397, frequent); Vogt-Koyanagi-Harada disease (ORPHA:3437, frequent)
- MLX: Takayasu arteritis (ORPHA:3287, occasional)
- CAMK2B: intellectual developmental disorder, autosomal dominant 54 (OMIM:617799)
- RGS9BP: Bradyopsia (ORPHA:75374, very frequent)
- KIZ: Retinitis pigmentosa (ORPHA:791, very frequent)
- KCNQ2 (potassium voltage-gated channel subfamily Q member 2): Epilepsy of infancy with migrating focal seizures (ORPHA:293181, occasional)
- CLCN7: Autosomal recessive malignant osteopetrosis (ORPHA:667, very frequent); autosomal recessive osteopetrosis 4 (OMIM:611490); Albers-Schönberg osteopetrosis (ORPHA:53, very rare); 1 more
- FANCB: Fanconi anemia (ORPHA:84, occasional)
- CRB1: Retinitis pigmentosa (ORPHA:791, very frequent)
- TYR (tyrosinase): oculocutaneous albinism type 1A (OMIM:203100); oculocutaneous albinism type 1B (OMIM:606952); Oculocutaneous albinism type 1A (ORPHA:79431, frequent); 1 more
- IFT88: Retinitis pigmentosa (ORPHA:791, very frequent)
- BRIP1: Fanconi anemia (ORPHA:84, occasional)
- CSF1R (colony stimulating factor 1 receptor): brain abnormalities, neurodegeneration, and dysosteosclerosis (OMIM:618476, 1/4)
- OPN1LW: Cone rod dystrophy (ORPHA:1872, occasional); Blue cone monochromatism (ORPHA:16, occasional); blue cone monochromacy (OMIM:303700)
- RHO: Retinitis pigmentosa (ORPHA:791, very frequent)
- FBN1 (fibrillin 1): Isolated ectopia lentis (ORPHA:1885, occasional)
- COQ8B: Retinitis pigmentosa (ORPHA:791, very frequent)
- RPGRIP1L: Joubert syndrome with hepatic defect (ORPHA:1454, frequent)
- FBXO22: Tayoun-Maawali syndrome (OMIM:621184, 3/13)
- FKRP: Muscle-eye-brain disease (ORPHA:588, very frequent)
- GTF2IRD2: Williams syndrome (ORPHA:904, frequent)
- TMEM231: Joubert syndrome with oculorenal defect (ORPHA:2318, frequent)
- GUCA1B: Retinitis pigmentosa (ORPHA:791, very frequent); retinitis pigmentosa 48 (OMIM:613827)
- ENPP1: Pseudoxanthoma elasticum (ORPHA:758, occasional)
- TRAPPC11: Triple A syndrome (ORPHA:869, occasional)
- GMPPA: Triple A syndrome (ORPHA:869, occasional)
- CCT3: neurodevelopmental disorder with speech or visual impairment and brain hypomyelination (OMIM:621034, 2/3)
- POMGNT1: Muscle-eye-brain disease (ORPHA:588, very frequent); Retinitis pigmentosa (ORPHA:791, very frequent)
- PDE6C: Progressive cone dystrophy (ORPHA:1871, very frequent); cone dystrophy 4 (OMIM:613093)
- NPHP3: Senior-Loken syndrome (ORPHA:3156, very frequent)
- SLC25A46: neuropathy, hereditary motor and sensory, type 6B (OMIM:616505, 3/6)
- TWIST2: Ablepharon macrostomia syndrome (ORPHA:920, frequent)
- TK2: Autosomal recessive progressive external ophthalmoplegia (ORPHA:254886, occasional)
- CASZ1: 1p36 deletion syndrome (ORPHA:1606, occasional)
- IFT140: Retinitis pigmentosa (ORPHA:791, very frequent)
- AGBL5: Retinitis pigmentosa (ORPHA:791, very frequent)
- ZSCAN10: otofacial neurodevelopmental syndrome (OMIM:620910, 3/5)
- COL2A1: Spondylometaphyseal dysplasia, 'corner fracture' type (ORPHA:93315, occasional)
- SOX4: Coffin-Siris syndrome (ORPHA:1465, frequent)
- PDE6B: Retinitis pigmentosa (ORPHA:791, very frequent)
- COQ4: Spastic Ataxia 10, Autosomal Recessive (OMIM:620666, 1/3)
- CEP78: cone-rod dystrophy and hearing loss 1 (OMIM:617236, 3/3)
- EARS2: leukoencephalopathy-thalamus and brainstem anomalies-high lactate syndrome (OMIM:614924)
- HLA-B: Giant cell arteritis (ORPHA:397, frequent); Takayasu arteritis (ORPHA:3287, occasional); Stevens-Johnson syndrome (ORPHA:36426, occasional)
- CLN8: Northern epilepsy (ORPHA:1947, very frequent)
- TDO2: familial hypertryptophanemia (OMIM:600627)
- TGFBR2: Lynch syndrome (ORPHA:144, occasional)
- CNGA1: Retinitis pigmentosa (ORPHA:791, very frequent)
- SLC38A3: developmental and epileptic encephalopathy 102 (OMIM:619881, 9/10)
- CERKL: Retinitis pigmentosa (ORPHA:791, very frequent); retinitis pigmentosa 26 (OMIM:608380)
- RNU6-9: Retinitis pigmentosa (ORPHA:791, very frequent)
- ABCC6: autosomal recessive inherited pseudoxanthoma elasticum (OMIM:264800, 7/15); Pseudoxanthoma elasticum (ORPHA:758, occasional); pseudoxanthoma elasticum (OMIM:177850)
- SOBP: impaired intellectual development, anterior maxillary protrusion, and strabismus (OMIM:613671, 1/7)
- RAB3A: Spinocerebellar ataxia 52 (OMIM:621535, 2/18)
- TOPORS: Retinitis pigmentosa (ORPHA:791, very frequent)
- PLK4 (polo like kinase 4): microcephaly and chorioretinopathy 2 (OMIM:616171); Autosomal recessive chorioretinopathy-microcephaly syndrome (ORPHA:2518, frequent)
- SRY: 45,X/46,XY mixed gonadal dysgenesis (ORPHA:1772, occasional)
- LRPAP1: myopia 23, autosomal recessive (OMIM:615431)
- TMEM126A (transmembrane protein 126A): autosomal recessive optic atrophy, OPA7 type (OMIM:612989)
- ANTXR1: GAPO syndrome (ORPHA:2067, frequent)
- OTX2: Severe early-childhood-onset retinal dystrophy (ORPHA:364055, frequent); Septo-optic dysplasia spectrum (ORPHA:3157, very frequent)
- LCA5: Leber congenital amaurosis 5 (OMIM:604537); Severe early-childhood-onset retinal dystrophy (ORPHA:364055, frequent)
- WAC: Facial dysmorphism-developmental delay-behavioral abnormalities syndrome due to 10p11.21p12.31 microdeletion (ORPHA:284169, very frequent)
- TIMM8A: Mohr-Tranebjaerg syndrome (ORPHA:52368, frequent); deafness dystonia syndrome (OMIM:304700)
- TTLL5: Cone rod dystrophy (ORPHA:1872, occasional)
- IMPG2: Adult-onset foveomacular vitelliform dystrophy (ORPHA:99000, very frequent); Retinitis pigmentosa (ORPHA:791, very frequent)
- IFT172: Retinitis pigmentosa (ORPHA:791, very frequent)
- RPGRIP1: Cone rod dystrophy (ORPHA:1872, occasional); cone-rod dystrophy 13 (OMIM:608194)
- POLR1D: Treacher-Collins syndrome (ORPHA:861, frequent)
- FANCF: Fanconi anemia (ORPHA:84, occasional)
- ADNP: ADNP-related multiple congenital anomalies - intellectual disability - autism spectrum disorder (OMIM:615873)
- PRPF6 (pre-mRNA processing factor 6): Retinitis pigmentosa (ORPHA:791, very frequent); retinitis pigmentosa 60 (OMIM:613983, 2/2)
- FLRT3: Kallmann syndrome (ORPHA:478, occasional)
- PEX1: Infantile Refsum disease (ORPHA:772, very frequent); Neonatal adrenoleukodystrophy (ORPHA:44, frequent); Zellweger syndrome (ORPHA:912, frequent)
- FGF8: Kallmann syndrome (ORPHA:478, occasional)
- ATF6: Cone rod dystrophy (ORPHA:1872, occasional)
- POMK: muscular dystrophy-dystroglycanopathy (congenital with brain and eye anomalies), type a, 12 (OMIM:615249)
- IDH3A: Retinitis pigmentosa (ORPHA:791, very frequent)
- CRPPA: Muscle-eye-brain disease (ORPHA:588, very frequent)
- CNGB1: Retinitis pigmentosa (ORPHA:791, very frequent)
- TCOF1: Treacher-Collins syndrome (ORPHA:861, frequent)
- RBP4: progressive retinal dystrophy due to retinol transport defect (OMIM:615147)
- PCDH12: diencephalic-mesencephalic junction dysplasia syndrome 1 (OMIM:251280, 3/3)
- RP2: Retinitis pigmentosa (ORPHA:791, very frequent)
- EXOSC8: pontocerebellar hypoplasia, type 1C (OMIM:616081, 9/11)
- GTF2IRD1: Williams syndrome (ORPHA:904, frequent)
- ALG2: congenital disorder of glycosylation, type Ii (OMIM:607906, 1/1)
- RNU6-1: Retinitis pigmentosa (ORPHA:791, very frequent)
- CHD7 (chromodomain helicase DNA binding protein 7): Kallmann syndrome (ORPHA:478, occasional)
- MFF: MFF-related encephalopathy due to mitochondrial and peroxisomal fission defect (ORPHA:485421, frequent); encephalopathy due to defective mitochondrial and peroxisomal fission 2 (OMIM:617086, 3/4)
- FAS: Vogt-Koyanagi-Harada disease (ORPHA:3437, frequent)
- SLC12A5: Epilepsy of infancy with migrating focal seizures (ORPHA:293181, occasional)
- TULP1: Retinitis pigmentosa (ORPHA:791, very frequent); Leber congenital amaurosis 15 (OMIM:613843)
- ATM: Familial colorectal cancer Type X (ORPHA:440437, occasional)
- EIF4A2: neurodevelopmental disorder with hypotonia and speech delay, with or without seizures (OMIM:620455, 1/1)
- RERE: 1p36 deletion syndrome (ORPHA:1606, occasional)
- SLC4A11: Corneal dystrophy-perceptive deafness syndrome (ORPHA:1490, very frequent); corneal dystrophy, Fuchs endothelial, 4 (OMIM:613268)
- CABP4: Severe early-childhood-onset retinal dystrophy (ORPHA:364055, frequent); cone-rod synaptic disorder, congenital nonprogressive (OMIM:610427)
- MAB21L1: cerebellar, ocular, craniofacial, and genital syndrome (OMIM:618479); Cerebello-oculo-facio-genital syndrome (ORPHA:495875, frequent)
- DPF2: Coffin-Siris syndrome (ORPHA:1465, frequent)
- COX7B: linear skin defects with multiple congenital anomalies 2 (OMIM:300887, occasional)
- IGH: MALT lymphoma (ORPHA:52417, occasional)
- BCL10: MALT lymphoma (ORPHA:52417, occasional)
- HPS3 (HPS3 biogenesis of lysosomal organelles complex 2 subunit 1): Hermansky-Pudlak syndrome 3 (OMIM:614072)
- BIRC3: MALT lymphoma (ORPHA:52417, occasional)
- HPDL: neurodevelopmental disorder with progressive spasticity and brain white matter abnormalities (OMIM:619026, 8/12)
- ACO2: optic atrophy 9 (OMIM:616289, 2/2)
- USP45: Leber congenital amaurosis 19 (OMIM:618513)
- DRAM2: Cone rod dystrophy (ORPHA:1872, occasional)
- FANCL: Fanconi anemia (ORPHA:84, occasional)
- FANCE (FA complementation group E): Fanconi anemia (ORPHA:84, occasional)
- GUCA1A: Cone rod dystrophy (ORPHA:1872, occasional); Progressive cone dystrophy (ORPHA:1871, very frequent); Central areolar choroidal dystrophy (ORPHA:75377, frequent)
- INPP5E: MORM syndrome (ORPHA:75858, very frequent); Joubert syndrome with hepatic defect (ORPHA:1454, frequent)
- XPO1: 2p15p16.1 microdeletion syndrome (ORPHA:261349, frequent)
- TBL2: Williams syndrome (ORPHA:904, frequent)
- DHDDS: Retinitis pigmentosa (ORPHA:791, very frequent)
- TBC1D20: Warburg micro syndrome 4 (OMIM:615663, 5/5)
- FAAP100 (FA core complex associated protein 100): Fanconi anemia (ORPHA:84, occasional)
- ELN: Williams syndrome (ORPHA:904, frequent)
- AHR: Retinitis pigmentosa (ORPHA:791, very frequent)
- CYP4V2: Bietti crystalline dystrophy (ORPHA:41751, frequent)
- SCO2: cardioencephalomyopathy, fatal infantile, due to cytochrome c oxidase deficiency 1 (OMIM:604377, 1/1)
- TSEN2: pontocerebellar hypoplasia type 2B (OMIM:612389, 1/1)
- CRYGC: cataract 2, multiple types (OMIM:604307)
- CHM: choroideremia (OMIM:303100, 10/10); Choroideremia (ORPHA:180, very frequent)
- PIGB: developmental and epileptic encephalopathy, 80 (OMIM:618580)
- BRAT1: neurodevelopmental disorder with cerebellar atrophy and with or without seizures (OMIM:618056, very rare)
- BAZ1B: Williams syndrome (ORPHA:904, frequent)
- SPATA7: Retinitis pigmentosa (ORPHA:791, very frequent); Severe early-childhood-onset retinal dystrophy (ORPHA:364055, frequent)
- GRK1: Oguchi disease (ORPHA:75382, very rare)
- USH2A: Retinitis pigmentosa (ORPHA:791, very frequent); retinitis pigmentosa 39 (OMIM:613809)
- BOLA3: multiple mitochondrial dysfunctions syndrome 2 (OMIM:614299, occasional)
- POGZ: intellectual disability-microcephaly-strabismus-behavioral abnormalities syndrome (OMIM:616364, 1/5); White-Sutton syndrome (ORPHA:468678, frequent)
- BMPR1A: Familial colorectal cancer Type X (ORPHA:440437, occasional)
- GTPBP2: Jaberi-Elahi syndrome (OMIM:617988, 2/2)
- VPS13B: Cohen syndrome (OMIM:216550)
- TTPA: Ataxia with vitamin E deficiency (ORPHA:96, occasional)
- CKAP2L: Filippi syndrome (OMIM:272440)
- RMRP: Cartilage-hair hypoplasia (ORPHA:175, very frequent)
- OPA1: Autosomal dominant optic atrophy, classic form (ORPHA:98673, very frequent); autosomal dominant optic atrophy, classic form (OMIM:165500); Behr syndrome (OMIM:210000, 2/4); 1 more
- GABRD: 1p36 deletion syndrome (ORPHA:1606, occasional)
- COL17A1: epithelial recurrent erosion dystrophy (OMIM:122400)
- NCF1: Williams syndrome (ORPHA:904, frequent)
- TP53: Papilloma of choroid plexus (ORPHA:2807, occasional); Essential thrombocythemia (ORPHA:3318, occasional)
- FGFR2: Crouzon syndrome (OMIM:123500); Apert syndrome (ORPHA:87, occasional)
- BEST1: Adult-onset foveomacular vitelliform dystrophy (ORPHA:99000, very frequent); Retinitis pigmentosa (ORPHA:791, very frequent); Best vitelliform macular dystrophy (ORPHA:1243, very frequent); 1 more
- SMARCA4 (SWI/SNF related BAF chromatin remodeling complex subunit ATPase 4): intellectual disability, autosomal dominant 16 (OMIM:614609, 5/11); Coffin-Siris syndrome (ORPHA:1465, frequent)
- LIMK1: Williams syndrome (ORPHA:904, frequent)
- SDCCAG8: Senior-Loken syndrome (ORPHA:3156, very frequent)
- ASPA: Canavan disease (OMIM:271900, 12/12)
- ANOS1: Kallmann syndrome (ORPHA:478, occasional)
- MSH2: Lynch syndrome (ORPHA:144, occasional)
- SPEN: 1p36 deletion syndrome (ORPHA:1606, occasional)
- DDR2: warburg-cinotti syndrome (OMIM:618175, 3/4)
- BRCA2: Familial colorectal cancer Type X (ORPHA:440437, occasional); Fanconi anemia (ORPHA:84, occasional)
- SOX11: Coffin-Siris syndrome (ORPHA:1465, frequent)
- SPG11: Autosomal recessive spastic paraplegia type 11 (ORPHA:2822, occasional); hereditary spastic paraplegia 11 (OMIM:604360)
- HESX1: Kallmann syndrome (ORPHA:478, occasional); Septo-optic dysplasia spectrum (ORPHA:3157, very frequent)
- GPAA1 (glycosylphosphatidylinositol anchor attachment 1): Neurodevelopmental delay-seizures-ophthalmic anomalies-osteopenia-cerebellar atrophy syndrome (ORPHA:529665, very rare); glycosylphosphatidylinositol biosynthesis defect 15 (OMIM:617810, 2/10)
- PRTN3 (proteinase 3): Granulomatosis with polyangiitis (ORPHA:900, occasional)
- NEK2: Retinitis pigmentosa (ORPHA:791, very frequent)
- RAD51C: Fanconi anemia (ORPHA:84, occasional)
- ATRX: X-linked alpha-thalassemia-intellectual disability syndrome (ORPHA:847, frequent)
- TSEN54 (tRNA splicing endonuclease subunit 54): pontocerebellar hypoplasia type 2A (OMIM:277470, 30/32)
- CNGA3: Cone rod dystrophy (ORPHA:1872, occasional)
- PEX12: Infantile Refsum disease (ORPHA:772, very frequent); Neonatal adrenoleukodystrophy (ORPHA:44, frequent); Zellweger syndrome (ORPHA:912, frequent)
- SLC39A4: Acrodermatitis enteropathica (ORPHA:37, occasional)
- TBC1D24: Epilepsy of infancy with migrating focal seizures (ORPHA:293181, occasional)
- AIMP1 (aminoacyl tRNA synthetase complex interacting multifunctional protein 1): leukodystrophy, hypomyelinating, 3 (OMIM:260600, 7/7)
- PEX6: Infantile Refsum disease (ORPHA:772, very frequent); peroxisome biogenesis disorder 4B (OMIM:614863); Neonatal adrenoleukodystrophy (ORPHA:44, frequent); 1 more
- CFAP410: Cone rod dystrophy (ORPHA:1872, occasional)
- SLC24A5: oculocutaneous albinism type 6 (OMIM:113750, 1/1)
- FCSK: congenital disorder of glycosylation with defective fucosylation 2 (OMIM:618324, 2/2)
- BUD23: Williams syndrome (ORPHA:904, frequent)
- ROBO3: Horizontal gaze palsy with progressive scoliosis (ORPHA:2744, frequent)
- ERCC5: COFS syndrome (ORPHA:1466, frequent)
- CRYAA: cataract 9 multiple types (OMIM:604219)
- ERCC1: Cockayne syndrome type 2 (ORPHA:90322, occasional); COFS syndrome (ORPHA:1466, frequent)
- RAB11B: neurodevelopmental disorder with ataxic gait, absent speech, and decreased cortical white matter (OMIM:617807, 1/5)
- NAPB: developmental and epileptic encephalopathy 107 (OMIM:620033, 1/1)
- PHOX2A: fibrosis of extraocular muscles, congenital, 2 (OMIM:602078)
- EPCAM: Lynch syndrome (ORPHA:144, occasional)
- SMG9: heart and brain malformation syndrome (OMIM:616920, 1/2)
- TCF4: corneal dystrophy, Fuchs endothelial, 3 (OMIM:613267)
- NR2E3: Retinitis pigmentosa (ORPHA:791, very frequent)
- OSGEP: Galloway-Mowat syndrome 3 (OMIM:617729)
- COL11A1: Marshall syndrome (ORPHA:560, frequent)
- EMX2: Kallmann syndrome (ORPHA:478, occasional)
- IDH3B: Retinitis pigmentosa (ORPHA:791, very frequent); retinitis pigmentosa 46 (OMIM:612572, 2/2)
- HSPG2: 1p36 deletion syndrome (ORPHA:1606, occasional); Schwartz-Jampel syndrome (ORPHA:800, very frequent)
- NPHP4: Senior-Loken syndrome (ORPHA:3156, very frequent)
- HKDC1: retinitis pigmentosa 92 (OMIM:619614, 2/2); Retinitis pigmentosa (ORPHA:791, very frequent)
- POLR1B: Treacher-Collins syndrome (ORPHA:861, frequent)
- JAK2: Essential thrombocythemia (ORPHA:3318, occasional)
- KCNJ13: Leber congenital amaurosis 16 (OMIM:614186); Severe early-childhood-onset retinal dystrophy (ORPHA:364055, frequent)
- TCP1: intellectual developmental disorder with polymicrogyria and seizures (OMIM:621021, 2/7)
- RGS9: Bradyopsia (ORPHA:75374, very frequent)
- POC1B: Cone rod dystrophy (ORPHA:1872, occasional); cone-rod dystrophy 20 (OMIM:615973)
- LAMP2: Danon disease (OMIM:300257, 1/2)
- GPR143 (G protein-coupled receptor 143): X-linked recessive ocular albinism (ORPHA:54, occasional)
- AHI1: Retinitis pigmentosa (ORPHA:791, very frequent); Joubert syndrome 3 (OMIM:608629)
- LRRC8C (leucine rich repeat containing 8 VRAC subunit C): telangiectasia, impaired intellectual development, microcephaly, metaphyseal dysplasia, eye abnormalities, and short stature (OMIM:621056, 1/1)
- TUB: Retinitis pigmentosa (ORPHA:791, very frequent); retinal dystrophy and obesity (OMIM:616188, 1/1)
- ISCA2: multiple mitochondrial dysfunctions syndrome 4 (OMIM:616370)
- GPR179: congenital stationary night blindness 1E (OMIM:614565)
- CEP164: Senior-Loken syndrome (ORPHA:3156, very frequent)
- PRKCZ: 1p36 deletion syndrome (ORPHA:1606, occasional)
- POLR2A: neurodevelopmental disorder with hypotonia and variable intellectual and behavioral abnormalities (OMIM:618603, 5/15)
- FANCI: Fanconi anemia (ORPHA:84, occasional)
- SCN1A: Epilepsy of infancy with migrating focal seizures (ORPHA:293181, occasional)
- AIPL1 (AIP like 1 HSP90 co-chaperone): Cone rod dystrophy (ORPHA:1872, occasional)
- ELOVL4: Stargardt disease 3 (OMIM:600110)

Genes in whose patients this phenotype was looked for and not seen (11):
- MIR140 (microRNA 140): spondyloepiphyseal dysplasia, nishimura type (OMIM:618618, 0/3)
- CAMK2A (calcium/calmodulin dependent protein kinase II alpha): intellectual developmental disorder, autosomal dominant 53 (OMIM:617798, 0/14)
- GNAT1 : congenital stationary night blindness 1G (OMIM:616389, 0/4)
- ARID2 : Coffin-Siris syndrome 6 (OMIM:617808, 0/2)
- PLA2G5 (phospholipase A2 group V): familial benign flecked retina (OMIM:228980, 0/7)
- GRXCR2 (glutaredoxin and cysteine rich domain containing 2): autosomal recessive nonsyndromic hearing loss 101 (OMIM:615837, 0/3)
- SLC4A10 (solute carrier family 4 member 10): neurodevelopmental disorder with hypotonia and characteristic brain abnormalities (OMIM:620746, 0/10)
- PCDH15 : autosomal recessive nonsyndromic hearing loss 23 (OMIM:609533, 0/8)
- PDZD7 : hearing loss, autosomal recessive 57 (OMIM:618003, 0/4)
- CEACAM16 (CEA cell adhesion molecule 16, tectorial membrane component): autosomal dominant nonsyndromic hearing loss 4B (OMIM:614614, 0/10)
- GIPC3 (GIPC PDZ domain containing family member 3): autosomal recessive nonsyndromic hearing loss 15 (OMIM:601869, 0/17)
